Disease: oculocutaneous albinism type IA
Species: Rattus norvegicus
Database: Rat Genome Database disease ontology annotations
Description: An oculocutaneous albinism that has material basis in an autosomal recessive null mutation of TYR on chromosome 11q14.3 with no residual protein activity.
Identifier: DOID:0070094
Synonyms: albinism 1; albinism I; ATN; OCA1; OCA1A; Oculocutaneous Albinism Type 1
Parent terms: is a Oculocutaneous Albinism Type I, Temperature-Sensitive
Evidence codes: ISO sequence orthology

Genes annotated directly (1):
- Tyr (tyrosinase): ISO from OMIM; ISO from ClinVar PMID:10671066; ISO from CTD PMID:11781109; 4 more | treatment, ISO PMID:19436266
